Organism: Homo sapiens
Source: LncTarD

Positively regulated targets (3):
- LMX1A (LIM homeobox transcription factor 1 alpha): Malignant glioma, ceRNA(miR-499a-5p), cell proliferation(+);cell migration(+);cell invasion(+);apoptosis process(-); PMID 31207033
- ZEB1 (zinc finger E-box binding homeobox 1): Renal cell carcinoma, ceRNA(miR-429), apoptosis process(-); PMID 31550675
- JUN (Jun proto-oncogene, AP-1 transcription factor subunit): Renal cell carcinoma, ceRNA(miR-429), apoptosis process(-); PMID 31550675

Regulator (lncRNA or gene): SCAMP1 (secretory carrier membrane protein 1)
